Organism: Homo sapiens
Source: Harmonizome dataset PFOCR Pathway Figure Associations 2023
Set type: pathway

Genes (9):
IRAK1 IRF3 IRF5 IRF7 MYD88 TBK1 TLR7 TLR9 TRAF6

Gene set: PMC2386920__F7
IRF-5 in the innate antiviral response (Pathway Figure Optical Character Recognition, )
Study: PMC2386920
Link: https://pfocr.wikipathways.org/figures/PMC2386920__F7.html
